Organism: Mus musculus
Source: Mouse Genome Informatics, Mammalian Phenotype annotations of single-gene genotypes

Genes whose perturbation gives this phenotype (4):
- Acp2 (acid phosphatase 2, lysosomal): Acp2<nax>/Acp2<nax> PMID:15503243
- Prkab1 (protein kinase, AMP-activated, beta 1 non-catalytic subunit): Prkab1<Gt(RRR454)Byg>/Prkab1<Gt(RRR454)Byg> PMID:19217427
- Bicd2 (BICD cargo adaptor 2): Bicd2<tm1.1Hgrd>/Bicd2<tm1.1Hgrd> PMID:24614806
- Rora (RAR-related orphan receptor alpha): Rora<tmgc26>/Rora<tmgc26>

Phenotype: absent cerebellar granule layer
absence of the innermost cortical layer of the cerebellum; contains densely packed small neurons, mostly granule cells with some Golgi cells are found at the outer border
Identifier: MP:0000888
Synonyms: absent IGL; absent internal granule layer
Parent terms: is a abnormal cerebellar granule layer morphology
